phosphoribosylformylglycinamidine cyclo-ligase activity
Caenorhabditis elegans, Gene Ontology annotations

Catalysis of the reaction: 2-(formamido)-N(1)-(5-phospho-D-ribosyl)acetamidine + ATP = 5-amino-1-(5-phospho-D-ribosyl)imidazole + ADP + 2 H+ + phosphate.

Identifier: GO:0004641
Parent terms: is a cyclo-ligase activity
Aspect: molecular function
Evidence codes: IBA biological aspect of ancestor; IEA electronic annotation

Genes annotated directly (1):
- F38B6.4 (Phosphoribosylglycinamide formyltransferase): enables, IEA; IBA
